gamma-tubulin small complex
Homo sapiens, Harmonizome dataset COMPARTMENTS Text-mining Protein Localization Evidence Scores

A complex usually comprising two gamma-tubulin molecules and two conserved non-tubulin proteins. Some gamma-tubulin small complexes are thought to be the repeating unit making up the core of the gamma-tubulin ring complex. (Gene Ontology, GO_0008275)

Set type: cellular component
Association: protein-cellular component associations from automated text-mining of biomedical literature
Measurement: association by text-mining

Genes (7):
TUBGCP2, TUBGCP4, NEDD1, PCNT, CALM2, CALM3, CALM1
